ISGF3 complex
Danio rerio, Gene Ontology annotations

A transcription factor complex that consists of a Stat1-Stat2 heterodimer and the IRF9 protein.

Identifier: GO:0070721
Synonyms: interferon-stimulated gene factor 3 transcription complex
Parent terms: is a RNA polymerase II transcription regulator complex
Aspect: cellular component
Evidence codes: IBA biological aspect of ancestor

Genes annotated directly (2):
- stat1b (signal transducer and activator of transcription 1b): part of, IBA
- stat2 (signal transducer and activator of transcription 2): part of, IBA
